Organism: Macaca mulatta
Source: Gene Ontology annotations
Aspect: molecular function
Evidence codes: IBA biological aspect of ancestor; IEA electronic annotation

Genes annotated directly (1):
- THG1L: enables, IBA; IEA

GO term: tRNA guanylyltransferase activity
Catalysis of the posttranscriptional addition of a guanyl residue to the 5' end of a tRNA molecule; observed for His tRNAs.
Identifier: GO:0008193
Parent terms: is a RNA guanylyltransferase activity; is a catalytic activity, acting on a tRNA
